# ligand-gated monoatomic ion channel activity

Organism: Macaca mulatta
Source: Gene Ontology annotations
Aspect: molecular function
Evidence codes: IBA biological aspect of ancestor; IEA electronic annotation

Enables the transmembrane transfer of an ion by a channel that opens when a specific ligand has been bound by the channel complex or one of its constituent parts.

Genes annotated directly (1):
- GRIN1 (glutamate ionotropic receptor NMDA type subunit 1): enables, IEA; IBA

Genes annotated directly: enables, IEA (21):
ANXA6, GRIA1, GRIA2, GRIA3, GRIA4, GRID1, GRID2, GRIK1, GRIK2, GRIK3, GRIK4, GRIK5, GRIN2A, GRIN2B, GRIN2C, GRIN2D, GRIN3A, GRIN3B, HTR3A, HTR3B, ZACN

Further genes annotated to more specific terms (154):
A0A1D5QXE5, KCNN2, KCNJ1, CHRNA6, KCNK1, ASIC3, TMEM63B, CHRND, P2RX3, GABRA5, SCNN1D, KCNJ5, KCNMB4, BEST4, ITPR2, GABRP, ASIC4, CLCA1, GABRB2, AQP6, KCNN3, CHRNA7, KCNMA1, BNIP1, HCN2,
SCNN1G, KCNK18, CHRNB3, SLC17A7, KCNJ4, SCNN1A, BEST2, GABRR3, GABRE, GABRB1, P2RX5, MCOLN1, GABRA3, GABRB3, TPCN2, GABRA4, CFTR, GABRQ, CALHM1, KCNH3, ABCC9, BEST1, RYR1, ASIC1, TRPM5,
P2RX4, ANO6, RYR2, KCNT2, TMEM63C, KCNJ3, HTR3C, CCDC51, KCNH7, ANO1, GLRA2, PKD1L3, CHRNB4, KCNJ6, ITPR1, TTYH3, CHRNE, KCNN1, LOC719678, ASIC5, ANO8, CHRNA9, KCNT1, KCNJ12, CATSPER1,
CNGA4, HTR3E, CHRNA3, CHRNA1, CNGB3, ZNF319, LOC715292, HCN4, TTYH2, GLRA3, CHRNA4, CNGA2, KCNMB1, KCNJ11, KCNJ8, CATSPER2, P2RX2, MRPS6, CLCA2, KCNJ16, MCOLN3, GABRR1, KCNJ9, P2RX1, KCNJ2,
P2RX7, TRPV1, KCNN4, GABRG2, KCNJ10, TMEM63A, ASIC2, SCNN1B, ANO4, GABRR2, HCN1, GABRA2, CNGA1, CHRNA2, GABRD, TRPM4, KCNMB3, CHRNB2, CHRNG, TRPM2, GABRG1, ANO10, TPCN1, LOC100425888, ANO5,
TRPM8, KCNH6, KCNJ13, GABRA1, KCNJ14, BEST3, PACC1, KCNH2, P2RX6, KCNMB2, TRPA1, GLRA1, CLCA4, GLRA4, PKD2L1, KCNJ15, CATSPER4, RYR3, GABRA6, PKD2, MCOLN2, CHRNB1, CHRNA10, CNGA3, ITPR3,
CHRNA5, GABRG3, GLRB, TTYH1

Identifier: GO:0015276
Parent terms: is a monoatomic ion channel activity; is a ligand-gated channel activity
Child terms with annotated genes: intracellularly ligand-gated monoatomic ion channel activity (26); extracellular ligand-gated monoatomic ion channel activity (74); cyclic nucleotide-activated monoatomic ion channel activity (9); ligand-gated monoatomic cation channel activity (122); ligand-gated monoatomic anion channel activity (42); ligand-gated monoatomic ion channel activity involved in regulation of presynaptic membrane potential (15); pH-gated monoatomic ion channel activity (8)
